# negative regulation of adiponectin secretion (GO:0070164)

Organism: Rattus norvegicus
Source: miEAA, GO Annotations indirect mature

microRNAs (1):
- rno-miR-203a-3p
